Organism: Sus scrofa
Source: Gene Ontology annotations
Aspect: cellular component
Evidence codes: IEA electronic annotation

Genes annotated directly (3):
- ITSN1 (intersectin 1): is active in, IEA
- MYO6 (myosin VI): is active in, IEA
- PACSIN1 (protein kinase C and casein kinase substrate in neurons 1): is active in, IEA

Further genes annotated to more specific terms (2):
A0A287AA37 SNAP91

GO term: presynaptic endocytic zone
A specialized region of the plasma membrane and underlying cytoplasm which surround the the active zone, into which synaptic vesicle membranes are recycled following exocytosis. It is especially enriched in endocytic proteins following intense activity.
Identifier: GO:0098833
Parent terms: is a cellular anatomical structure; part of presynapse
Child terms with annotated genes: presynaptic endocytic zone membrane (2)
